BIOCARTA_ION_PATHWAY
Mus musculus, MSigDB 2026.2.Mm, BioCarta pathways

Ion Channel and Phorbal Esters Signaling Pathway

Members (5):
P2ry2, Plcg1, Prkcb, Ptk2b, Prkca
